GO0070016 armadillo repeat domain binding
Homo sapiens, miEAA, miRWalk GO mature

microRNAs (22):
- hsa-miR-103a-3p
- hsa-miR-125b-5p
- hsa-miR-148b-3p
- hsa-miR-155-5p
- hsa-miR-16-5p
- hsa-miR-18a-3p
- hsa-miR-192-5p
- hsa-miR-193b-3p
- hsa-miR-197-3p
- hsa-miR-215-5p
- hsa-miR-29b-3p
- hsa-miR-30a-5p
- hsa-miR-320a-3p
- hsa-miR-320c
- hsa-miR-324-5p
- hsa-miR-335-5p
- hsa-miR-342-3p
- hsa-miR-34a-5p
- hsa-miR-484
- hsa-miR-744-5p
- hsa-miR-769-3p
- hsa-miR-92a-3p
